Organism: Homo sapiens
Source: Harmonizome dataset GO Biological Process Annotations 2015
Set type: biological process

Genes (88):
ADA, ADCYAP1, ADK, ADSL, ADSS1, ADSS2, AK1, AK2, AK3, AK5, AK9, ALDOA, AMPD1, AMPD2, AMPD3, APRT, ATIC, ATP5F1A, ATP5F1B, ATP5F1C, ATP5F1D, ATP5F1E, ATP5MC1, ATP5MC2, ATP5MC3,
ATP5ME, ATP5MF, ATP5MG, ATP5MGL, ATP5PB, ATP5PD, ATP5PF, ATP5PO, ATP6V0A1, ATP6V0A2, ATP6V0A4, ATP6V1A, ATP6V1B1, ATP6V1B2, ATP7A, BAD, CHCHD10, CTNS, DMAC2L, ENTPD5, FIGNL1, FXN, GART, GMPR2, GMPS,
GUK1, HPRT1, IMPDH1, IMPDH2, LDHC, MSH2, MT-ATP6, MT-ATP8, MT-CO1, NADK, NDUFS1, NIPSNAP2, NSF, NT5C1A, NT5C2, NT5E, NUDT9, PAICS, PDE6A, PDE6B, PFAS, PKLR, PPAT, PRKAG2, PRPS2,
PRTFDC1, SLC25A13, SLC25A25, STOML2, SURF1, TCIRG1, TEFM, TGFB1, UQCRB, UQCRC1, UQCRC2, UQCRH, VPS9D1

Set: purine nucleoside monophosphate metabolic process
The chemical reactions and pathways involving purine nucleoside monophosphate, a compound consisting of a purine base linked to a ribose or deoxyribose sugar esterified with phosphate on the sugar. (Gene Ontology, GO_0009126)
Link: http://amigo.geneontology.org/amigo/term/GO:0009126
